nodular hidradenoma
Homo sapiens, Harmonizome dataset DISEASES Text-mining Gene-Disease Association Evidence Scores

Set type: disease
Association: gene-disease associations from automated text-mining of biomedical literature
Measurement: association by text-mining

Genes (9):
KRT10 CLEC2A PIP KITLG VIM PTGER4 FUT4 NHS ESR1
